antigen processing and presentation of peptide antigen
Mus musculus, miEAA, miRPathDB GO Biological process mature

microRNAs (19):
- mmu-miR-486b-5p
- mmu-miR-486a-5p
- mmu-miR-378a-3p
- mmu-miR-409-3p
- mmu-miR-3475-3p
- mmu-miR-331-3p
- mmu-miR-493-3p
- mmu-miR-328-3p
- mmu-miR-5133
- mmu-miR-1960
- mmu-miR-3058-5p
- mmu-miR-1224-5p
- mmu-miR-3074-1-3p
- mmu-miR-291b-5p
- mmu-miR-291a-5p
- mmu-miR-335-5p
- mmu-miR-3077-3p
- mmu-miR-673-3p
- mmu-miR-1968-5p
